Set: PMC10175786-Table4.XLSX-Sheet 1-GSE7410 AND Ferrotosis Genes NOT GSE9750 NOT GSE63514 NR4A2
Species: Homo sapiens
Database: Enrichr library Rummagene transcription factors
Study: PMC10175786, GSE7410, GSE9750, GSE63514
Set type: gene sets mined from supplementary tables of open-access papers
Resource: https://rummagene.com/

Genes (30):
- CCT5 (chaperonin containing TCP1 subunit 5)
- G0S2 (G0/G1 switch 2)
- CYBB (cytochrome b-245 beta chain)
- CKB (creatine kinase B)
- TFRC (transferrin receptor)
- SLC2A1 (solute carrier family 2 member 1)
- SAT1 (spermidine/spermine N1-acetyltransferase 1)
- GSTP1 (glutathione S-transferase pi 1)
- STYK1 (STY kinase 1)
- PCK2 (phosphoenolpyruvate carboxykinase 2, mitochondrial)
- CBX3 (chromobox 3)
- HPR (haptoglobin-related protein)
- PLXNA4 (plexin A4)
- HILPDA (hypoxia inducible lipid droplet associated)
- PGK1 (phosphoglycerate kinase 1)
- VEGFA (vascular endothelial growth factor A)
- TIGAR (TP53 induced glycolysis regulatory phosphatase)
- TRIB3 (tribbles pseudokinase 3)
- LTF (lactotransferrin)
- CASP8 (caspase 8)
- NOLC1 (nucleolar and coiled-body phosphoprotein 1)
- NF2 (NF2, moesin-ezrin-radixin like (MERLIN) tumor suppressor)
- HP (haptoglobin)
- IDH2 (isocitrate dehydrogenase (NADP(+)) 2)
- GABPB1 (GA binding protein transcription factor subunit beta 1)
- VIM (vimentin)
- ALYREF (Aly/REF export factor)
- PSAT1 (phosphoserine aminotransferase 1)
- GCLM (glutamate-cysteine ligase modifier subunit)
- HNRNPM (heterogeneous nuclear ribonucleoprotein M)
